microRNA set: Colon
Species: Mus musculus
Database: miEAA, miRWalk Organs mature

microRNAs (5):
- mmu-miR-128-3p
- mmu-miR-140-5p
- mmu-miR-21a-5p
- mmu-miR-223-3p
- mmu-miR-27b-3p
